mitochondrial crista junction
Sus scrofa, Gene Ontology annotations

A tubular structure of relatively uniform size that connects a mitochondrial crista to the mitochondrial inner boundary membrane.

Identifier: GO:0044284
Synonyms: crista junction; cristae junction
Parent terms: is a organelle membrane contact site; part of mitochondrial inner membrane
Aspect: cellular component
Evidence codes: IBA biological aspect of ancestor; IEA electronic annotation; ISS sequence or structural similarity

Genes annotated directly (1):
- MICOS13 (mitochondrial contact site and cristae organizing system subunit 13): is active in, IBA | located in, ISS; IEA
